Disease: pancytopenia
Species: Rattus norvegicus
Database: Alliance of Genome Resources disease annotations
Description: An anemia that is characterized by a reduction in the number of red blood cells, white blood cells, and platelets.
Identifier: DOID:12450
Synonyms: pancytopenias
Parent terms: is a anemia; is a hematopoietic system disease
Child terms with annotated genes: Fanconi-like syndrome (2)
Evidence codes: IEA electronic annotation

Associated genes (3):
- Dnase2 (deoxyribonuclease 2, lysosomal): implicated via orthology, IEA based on DNASE2 (Hsa)
- Fancc (FA complementation group C): implicated via orthology, IEA based on FANCC (Hsa)
- Nudt15 (nudix hydrolase 15): implicated via orthology, IEA based on Nudt15 (Mmu)

Further genes annotated to more specific terms (2):
- Slx4 (SLX4 structure-specific endonuclease subunit)
- Slx1b (SLX1 homolog B, structure-specific endonuclease subunit)
